Organism: Gallus gallus
Source: Gene Ontology annotations
Aspect: molecular function
Evidence codes: IBA biological aspect of ancestor; IEA electronic annotation

Genes annotated directly (1):
- DPAGT1: enables, IEA; IBA

GO term: UDP-N-acetylglucosamine-dolichyl-phosphate N-acetylglucosaminephosphotransferase activity
Catalysis of the reaction: UDP-N-acetyl-D-glucosamine + dolichyl phosphate = UMP + N-acetyl-D-glucosaminyl-diphosphodolichol.
Identifier: GO:0003975
Synonyms: UDP-N-acetylglucosamine-dolichyl-phosphate N-acetylglucosamine-1-phosphate transferase activity
Parent terms: is a phosphotransferase activity, for other substituted phosphate groups
